X-Linked Hypogammaglobulinemia
Homo sapiens, Rat Genome Database disease ontology annotations

Identifier: DOID:9004143
Parent terms: is a X-linked monogenic disease; is a agammaglobulinemia
Evidence codes: IAGP association of genotype and phenotype

Genes annotated directly (1):
- BTK (Bruton tyrosine kinase): IAGP from ClinVar
